Organism: Homo sapiens
Source: Enrichr library GO Biological Process 2026
Set type: genes annotated to a Gene Ontology biological process
Resource: http://www.geneontology.org/

Genes (9):
APPL1, ATP7A, CDH3, GIPC1, MC1R, OPN3, POMC, TYRP1, ZEB2

Gene set: Positive Regulation of Melanin Biosynthetic Process (GO:0048023)
